Organism: Homo sapiens
Source: miEAA, miRWalk GO mature

microRNAs (12):
hsa-let-7b-5p, hsa-miR-125a-5p, hsa-let-7c-5p, hsa-miR-125a-3p, hsa-miR-18a-3p, hsa-miR-125b-5p, hsa-miR-98-5p, hsa-miR-1-3p, hsa-miR-93-5p, hsa-miR-330-5p, hsa-miR-877-3p, hsa-miR-744-5p

microRNA set: GO0000832 inositol hexakisphosphate 5 kinase activity
